Organism: Homo sapiens
Source: Harmonizome dataset HMDB Metabolites of Enzymes
Set type: metabolite
Association: protein-metabolite associations by manual literature curation
Measurement: association by literature curation

Genes (108):
- AWAT2 (acyl-CoA wax alcohol acyltransferase 2)
- TRPC6 (transient receptor potential cation channel subfamily C member 6)
- CDC42BPB (CDC42 binding protein kinase beta)
- CDIPT (CDP-diacylglycerol--inositol 3-phosphatidyltransferase)
- PNLIPRP1 (pancreatic lipase related protein 1)
- CEL (carboxyl ester lipase)
- LIPE (lipase E, hormone sensitive type)
- PNLIP (pancreatic lipase)
- CHPT1 (choline phosphotransferase 1)
- PRKCG (protein kinase C gamma)
- PLCB4 (phospholipase C beta 4)
- PLCD1 (phospholipase C delta 1)
- SGMS2 (sphingomyelin synthase 2)
- ARHGAP29 (Rho GTPase activating protein 29)
- PLPP3 (phospholipid phosphatase 3)
- UNC13C (unc-13 homolog C)
- DAGLB (diacylglycerol lipase beta)
- PRKCH (protein kinase C eta)
- MOGAT1 (monoacylglycerol O-acyltransferase 1)
- PNLIPRP2 (pancreatic lipase related protein 2 (gene/pseudogene))
- PLCH1 (phospholipase C eta 1)
- PRKD3 (protein kinase D3)
- PLCB2 (phospholipase C beta 2)
- PLCD3 (phospholipase C delta 3)
- RASGRP1 (RAS guanyl releasing protein 1)
- RAF1 (Raf-1 proto-oncogene, serine/threonine kinase)
- DGKB (diacylglycerol kinase beta)
- DGAT1 (diacylglycerol O-acyltransferase 1)
- PRKD1 (protein kinase D1)
- MOGAT3 (monoacylglycerol O-acyltransferase 3)
- SGMS1 (sphingomyelin synthase 1)
- AKAP13 (A-kinase anchoring protein 13)
- DGKA (diacylglycerol kinase alpha)
- PLCG2 (phospholipase C gamma 2)
- RASSF1 (Ras association domain family member 1)
- PLPP2 (phospholipid phosphatase 2)
- PRKCQ (protein kinase C theta)
- DEF8 (differentially expressed in FDCP 8 homolog)
- AWAT1 (acyl-CoA wax alcohol acyltransferase 1)
- PLCZ1 (phospholipase C zeta 1)
- LPL (lipoprotein lipase)
- PLCG1 (phospholipase C gamma 1)
- MYO9B (myosin IXB)
- DGKG (diacylglycerol kinase gamma)
- PCYT1A (phosphate cytidylyltransferase 1A, choline)
- PGS1 (phosphatidylglycerophosphate synthase 1)
- PNLIPRP3 (pancreatic lipase related protein 3)
- UNC13B (unc-13 homolog B)
- PRKCD (protein kinase C delta)
- ARHGEF28 (Rho guanine nucleotide exchange factor 28)
- KSR1 (kinase suppressor of ras 1)
- CDC42BPA (CDC42 binding protein kinase alpha)
- DGAT2L6 (diacylglycerol O-acyltransferase 2 like 6)
- DGKQ (diacylglycerol kinase theta)
- DGKK (diacylglycerol kinase kappa)
- PLCE1 (phospholipase C epsilon 1)
- ARHGEF2 (Rho/Rac guanine nucleotide exchange factor 2)
- PRKCA (protein kinase C alpha)
- DGKI (diacylglycerol kinase iota)
- PNPLA3 (patatin like domain 3, 1-acylglycerol-3-phosphate O-acyltransferase)
- LIPG (lipase G, endothelial type)
- PRKCZ (protein kinase C zeta)
- ARAF (A-Raf proto-oncogene, serine/threonine kinase)
- GAL3ST1 (galactose-3-O-sulfotransferase 1)
- MOGAT2 (monoacylglycerol O-acyltransferase 2)
- CIT (citron rho-interacting serine/threonine kinase)
- DAGLA (diacylglycerol lipase alpha)
- UNC13A (unc-13 homolog A)
- PRKD2 (protein kinase D2)
- PLEKHM1 (pleckstrin homology and RUN domain containing M1)
- PNPLA2 (patatin like domain 2, triacylglycerol lipase)
- BRAF (B-Raf proto-oncogene, serine/threonine kinase)
- ROCK2 (Rho associated coiled-coil containing protein kinase 2)
- CDS1 (CDP-diacylglycerol synthase 1)
- PLCB3 (phospholipase C beta 3)
- TRPC7 (transient receptor potential cation channel subfamily C member 7)
- DGKH (diacylglycerol kinase eta)
- PRKCE (protein kinase C epsilon)
- DGKE (diacylglycerol kinase epsilon)
- GMIP (GEM interacting protein)
- RAPGEF2 (Rap guanine nucleotide exchange factor 2)
- CDS2 (CDP-diacylglycerol synthase 2)
- VAV2 (vav guanine nucleotide exchange factor 2)
- PITPNM1 (phosphatidylinositol transfer protein membrane associated 1)
- CDC42BPG (CDC42 binding protein kinase gamma)
- DGKD (diacylglycerol kinase delta)
- RASGRP4 (RAS guanyl releasing protein 4)
- TNS2 (tensin 2)
- PLCB1 (phospholipase C beta 1)
- PNPLA4 (patatin like domain 4, phospholipase and triacylglycerol lipase)
- PLPP1 (phospholipid phosphatase 1)
- LIPC (lipase C, hepatic type)
- PLCD4 (phospholipase C delta 4)
- TRPC3 (transient receptor potential cation channel subfamily C member 3)
- VAV3 (vav guanine nucleotide exchange factor 3)
- AGK (acylglycerol kinase)
- PLEKHM3 (pleckstrin homology domain containing M3)
- LIPF (lipase F, gastric type)
- KSR2 (kinase suppressor of ras 2)
- STAC3 (SH3 and cysteine rich domain 3)
- PRKCB (protein kinase C beta)
- PRKCI (protein kinase C iota)
- ARHGAP45 (Rho GTPase activating protein 45)
- SLC27A1 (solute carrier family 27 member 1)
- RASGRP2 (RAS guanyl releasing protein 2)
- PLCH2 (phospholipase C eta 2)
- ROCK1 (Rho associated coiled-coil containing protein kinase 1)
- DGAT2 (diacylglycerol O-acyltransferase 2)

Gene list: DG(22:1n9/0:0/24:1n9)
Link: http://www.hmdb.ca/metabolites/HMDB56252
